Organism: Homo sapiens
Source: GenCC gene-disease validity submissions

Genes (3):
- POP1 (POP1 ribonuclease P/MRP subunit): supportive (autosomal recessive, Orphanet) PMID:21455487
- RMP64 (ribonuclease MRP subunit p64): supportive (autosomal recessive, Orphanet) PMID:31250547
- RMRP (RNA component of mitochondrial RNA processing endoribonuclease): supportive (autosomal recessive, Orphanet) PMID:22420014

Disease: anauxetic dysplasia
Identifier: MONDO:0011773
